Organism: Homo sapiens
Source: Harmonizome dataset DISEASES Curated Gene-Disease Association Evidence Scores
Set type: disease
Association: gene-disease associations by integrating evidence from manual literature curation
Measurement: association by literature curation

Genes (10):
BMP15, DIAPH2, FIGLA, FMR1, FOXL2, HFM1, NOBOX, NR5A1, POF1B, STAG3

Gene list: ovarian disease
